Organism: Homo sapiens
Source: Harmonizome dataset TISSUES Text-mining Tissue Protein Expression Evidence Scores
Set type: tissue
Association: protein-tissue associations from automated text-mining of biomedical literature
Measurement: association by text-mining

Genes (244):
BCS1L, GJD2, DTNA, CALB1, FOS, ATXN7, GAD2, CRH, TSEN54, ATXN3, CALB2, PRNP, PXDN, OLIG3, GRID2, SDF4, CHAT, PVALB, CALCA, C1QL4, LRCH4, PANX3, TCTN2, C1QL3, TTC19,
SLC17A6, PLEKHG4, PLD6, CACNA1A, ADGRA1, TAC1, TSEN34, ROBO3, ACHE, PCDH7, PTF1A, TH, DBH, ZMYND19, PNMT, TSEN2, GAD1, SLC17A7, MDGA2, ATOH1, CDH8, NTN1, PPM1F, PCDH10, PNMA2,
CA13, PJVK, PRMT8, MAP2, CALCB, SYP, DPF1, POLG, NLN, TAMALIN, MDGA1, DAGLB, CBLN1, TRH, RARS2, BDNF, TAC3, WIPF3, PANX1, ALG1, CDH11, KCNJ4, HDAC10, DPYSL4, PAF1,
TWNK, NTS, NENF, GPHN, CSPG5, DAGLA, NOP56, ROBO2, MAP1B, RBFOX3, POU4F2, KCNJ5, PDYN, CACNA1G, IGF1, CA4, DCC, MAOB, PNPLA6, FUS, GAP43, GABBR1, FGF14, GRM7, NUP62,
ATP1A3, FOXD3, EN2, CCK, ENO2, PLXNA2, TPH1, NPTXR, NPY, JUN, VRK1, STAC, SLC32A1, STRN, NELL2, PAGE5, NGFR, PRKG2, NPS, OFD1, SST, KCNJ9, PLXNA4, CPLX1, NTF4,
NLGN2, GFAP, SPAG11A, REXO2, RIMS1, GJC2, PRSS50, EN1, MARCHF7, GRIA1, GRIK1, TARDBP, OPRL1, UNC5C, RELN, ANTXR2, HMX1, ADRA1A, SEMA6A, CPLX2, GSAP, EGR4, SPAG11B, LBX1, CDK5,
EHHADH, NTM, EPHB3, KCNJ16, LEPR, RPGRIP1L, EDA, GJC1, EPHA4, TRPM1, GLB1, NGF, SCG2, GRIN2A, SPR, AVPR1A, GRM1, BTD, PSPN, GANC, FNDC3A, GJB1, HDAC8, GLG1, GLUD2,
EFNB3, TRPM3, AKR7A2, GAL, POU4F3, EHF, PAH, SNCB, EFNA2, CA2, NEU2, TNR, WNT1, CREBBP, IGLL5, EGR3, SPTA1, SLC1A6, KCNN3, DPP7, UCN, CA10, PENK, NTF3, SLC6A1,
UTS2R, CYP26B1, COX5A, MLYCD, IGBP1, LMX1A, MCHR1, SACS, EPHA3, TGOLN2, GAN, FOXP2, SLC1A3, EGR2, NPR3, NEUROG1, PLD2, CPA6, MAPT, NEO1, AGA, OGDH, DAO, CLN3, L1CAM,
ROBO1, HNMT, CFD, MAP4, FMN1, FXN, NR0B1, NRCAM, ASCL1, SLC18A3, SQSTM1, NEUROG3, CRYAB, DNM2, ADRA1B, VIM, ADM, HSPA8, ENPEP

Gene list: oliva
A part of each pyramid of the medulla oblongata, between the ventrolateral and dorsolateral sulci; it is formed by an irregular mass of gray substance (nucleus olivaris caudalis) located just beneath its surface and is linked by fiber systems to the pons and cerebellum. (BRENDA Tissue and Enzyme Source Ontology, BTO_0002299)
